Disease: inflammatory bowel disease 10
Species: Mus musculus
Database: Rat Genome Database disease ontology annotations
Description: An inflammatory bowel disease that has material basis in variation in the ATG16L1 gene on chromosome 2q37.
Identifier: DOID:0110885
Synonyms: ATG16L1-RELATED CONDITION; IBD10; inflammatory bowel disease (Crohn disease) 10
Parent terms: is a monogenic disease; is a inflammatory bowel disease
Evidence codes: IAGP association of genotype and phenotype; ISO sequence orthology

Genes annotated directly (1):
- Atg16l1 (autophagy related 16 like 1): IAGP from MouseDO; ISO from CTD; ISO from OMIM; 1 more
